monosaccharide transmembrane transport
Arabidopsis thaliana, Gene Ontology annotations

The process in which a monosaccharide is transported across a lipid bilayer, from one side of a membrane to the other. Monosaccharides are the simplest carbohydrates; they are polyhydric alcohols containing either an aldehyde or a keto group and between three to ten or more carbon atoms. They form the constitutional repeating units of oligo- and polysaccharides.

Identifier: GO:0015749
Parent terms: is a carbohydrate transmembrane transport
Child terms with annotated genes: hexose transmembrane transport (15); pentose transmembrane transport (2); L-ascorbic acid transmembrane transport (1)
Aspect: biological process
Evidence codes: IBA biological aspect of ancestor; IDA direct assay; IEA electronic annotation; IMP mutant phenotype; TAS traceable author statement

Genes annotated directly (9):
- STP2 (sugar transporter 2): acts upstream of or within, TAS PMID:10074716 | involved in, IEA
- ESL1 (ERD (early response to dehydration) six-like 1): acts upstream of or within, IDA PMID:19901034
- AT1G67300 (Major facilitator superfamily protein): involved in, IBA
- MSS1 (Major facilitator superfamily protein): acts upstream of or within, IMP PMID:22041897 | involved in, IEA
- SGB1 (Major facilitator superfamily protein): involved in, IBA
- AT5G26250 (Major facilitator superfamily protein): acts upstream of or within, IDA PMID:29311272 | involved in, IEA
- AT1G05030 (Major facilitator superfamily protein): involved in, IBA
- STP1 (sugar transporter 1): acts upstream of or within, IMP PMID:22041897 | involved in, IEA
- STP12 (sugar transporter protein 12): acts upstream of or within, IDA PMID:29311272 | involved in, IEA

Genes annotated directly: involved in, IEA (10):
- STP4 (sugar transporter 4)
- STP6 (sugar transporter 6)
- PMT5 (polyol/monosaccharide transporter 5)
- STP11 (sugar transporter 11)
- STP14 (sugar transporter 14)
- AT3G19940 (Major facilitator superfamily protein)
- AT5G61520 (Major facilitator superfamily protein)
- STP9 (sugar transporter 9)
- AT1G34580 (Major facilitator superfamily protein)
- STP7 (sugar transporter protein 7)

Further genes annotated to more specific terms (9):
ANTR2 AT1G34020 AT3G57990 AT4G09810 AT5G17010 AT5G59250 SWEET16 SWEET17 VGT1
